microRNA set: RP11-1B20.1
Species: Homo sapiens
Database: miEAA, NPInter mature

microRNAs (2):
- hsa-miR-139-3p
- hsa-miR-490-3p
